Organism: Homo sapiens
Source: Harmonizome dataset TargetScan Predicted Nonconserved microRNA Targets
Set type: microRNA
Association: target gene-microRNA associations predicted using nonconserved miRNA seed sequences
Measurement: association by computational motif search

Genes (474):
FST, POLR1D, NUP43, GTF2H1, FGF7, PHKA1, GMFB, LCN10, ZER1, SYNM, LCLAT1, CAMK4, NECAB1, TMEM67, HERC4, FGFBP2, CHRNA3, AADAT, LAMP2, UQCR10, GRIP1, VOPP1, PPP1R3D, FPGT, ISX,
ADAM17, PTPRM, ITGAE, HACL1, PARD6G, AGAP6, NCEH1, AGAP4, BTF3L4, RNF170, NDUFV3, MRPS33, SPEF2, DNAJC13, NEFL, MAP4, LMBRD1, P2RY14, DMRTC1B, C11orf97, AMPH, LACTB, AGAP5, DMRTC1, DPH3,
P2RY2, CRTAM, AGAP7P, LCMT2, IL22RA2, CDK7, HNRNPD, HOXB5, NUS1, TVP23C, EMP1, CUL1, SUCNR1, PLCE1, KCNN3, VIPR2, SLFN5, MSL1, KLHL34, MPZL2, KIAA0232, IDH3A, CDIN1, FOXD4, CNOT7,
AKIRIN1, CXCR6, AMN1, MTREX, ZNF776, TVP23B, DORIP1, EVI2A, DHRS12, IFT70B, HHLA1, IFNB1, NAPG, AGAP9, JADE1, LUM, MTARC1, FAM167B, GJB7, NID2, CUL4A, SOSTDC1, FOXD4L1, PSMD12, ZNF283,
TRIP13, ALG10B, SMU1, NTRK2, KIAA0586, RNASEH1, SNAI2, PCDH9, FOXA1, DCAF4L2, ERLEC1, GATM, TLR10, NCAPD3, OLIG3, FLJ45513, TKT, LOX, MAP7, STK32B, FGFBP3, MYO1D, TNFSF11, PCLO, MCIDAS,
SDS, PRKCE, LGALS8, FOXD4L3, DFFB, ZNF572, ZMYM6, MOG, DUS1L, STAG2, OLFM3, C3orf80, RAB3GAP1, MYRIP, CPLX3, APBB3, NUDT16, KHDRBS3, HERC6, SEPTIN8, OSM, ZNF540, EOGT, OAF, IL21R,
FUCA2, FOXD4L6, RWDD2A, XKR9, DNAJC15, BCCIP, PTPN22, TUSC3, BRWD3, AGBL2, RFX6, PIK3CG, CTDSPL, RBM18, ALG10, SCARF1, MSRB3, ADAM22, NSG1, VSX1, ZNF835, GTF2E2, SPTLC3, PDE5A, RAD18,
NCOA2, RBM24, WHR1, ATG3, CDKN2A, STEAP3, TMEM196, DMRT2, MATN2, AASDHPPT, RAB22A, IDO2, SIM1, KMT5B, IFNA8, LRRC8C, DCTN4, POMT1, PALM2AKAP2, MARCHF5, GLCE, PGGT1B, COQ8A, BCAR3, LRCH1,
CEP44, SLC6A4, NMUR1, THAP6, BKGD, PDK4, LAMTOR3, STRC, SCYL2, SP140L, RB1, CASQ2, ABI1, FAM86C1P, MTF2, TTYH2, CNGA1, PRR9, IL17A, FCRL2, ERI1, FAM43B, MAB21L1, DHRS4L2, RNF6,
GPR61, HABP4, PTTG1IP, EEF2KMT, LRP2, CCK, TMPRSS11D, DLX4, RAB9B, GTF2E1, AGAP1, CNTLN, EXPH5, GLT8D2, XG, DHRS4L1, CLCN4, SLC6A20, NSUN4, ZNF136, PRC1, PDCD6, NKX2-2, TXK, C5orf15,
PTPRO, SP140, SULT1C2, ZNF317, DHRS4, ARID1B, CRYZL1, TNFRSF9, HACD1, NHLRC1, DUSP10, PRMT3, B4GALT6, KIF1B, SLC35F5, RFTN2, PPIE, MOB1B, NOD2, YIPF5, RIPOR2, CCL7, SELL, ZNF440, PRSS45P,
TXNDC5, CYP2C9, ZNF451, FBXO22, NDFIP2, KPNA3, ZNF765, PUM1, DHX30, KPNA1, VCAM1, DLG3, ENDOD1, PCF11, DZIP3, CCL20, AMMECR1L, DERL1, GZF1, PPIP5K1, ZNF85, EFHD1, VWA8, IFIT2, F11,
ARPC5, PTPRD, PRR18, TRMT6, MCTP1, ZDHHC7, PTPRK, AP1G1, ADGRG6, ZDHHC17, RSBN1L, RBM41, SOX2, COG3, IQCK, ZNF761, TIGIT, RFLNA, ZNF674, SLC35B4, CANX, MS4A2, MIA2, DUS4L, NPTX2,
PRAMEF2, ZNF664-RFLNA, SLC34A3, JMY, CIAO3, CBR4, NWD2, SENP7, MRPS10, PREPL, EPC2, ERGIC2, SLC4A8, FMN2, ANKEF1, BCL6, RIMS1, OXTR, MBTPS2, HNRNPK, ERC2, SPIRE1, DMXL2, DOCK11, CCND2,
SNX13, ERMN, PTP4A2, FANCI, NAV1, GOLM2, PRAMEF14, SYNE1, NFATC1, POTEF, GCM2, PTPN2, LOC400736, ELF4, OTOR, HNMT, ALG6, LYPD1, GLRA3, ZNF229, KCNQ5, RFPL4B, B3GALT2, LIN9, BCL7A,
CNP, RPS10-NUDT3, NUDT3, GRHL3, KNOP1, CLDN12, THSD7B, SLC24A4, COPZ1, CWC15, SOX13, SELENOP, DISC1, NALF1, NCAM2, PFKFB2, SIGLEC10, TOGARAM1, PIWIL4, WWP1, POGLUT3, TIMM29, ANKRD46, ZNF431, DGKH,
AHNAK, RABGEF1, RAVER2, SYTL5, HSPA9, IL1R1, IGF1R, HACE1, SRPK2, SREK1, IDI1, LRRK1, CXADR, SYT14, MAPK9, ZMYM4, UVSSA, LSMEM1, SERPINB9, LOC100132146, PEX3, GRM1, ST8SIA1, C1orf174, DGKI,
EPHB1, CAB39L, TUFM, CAND1, GRIN2A, ARSI, PNPT1, IGFL4, CABP4, CAT, PLXDC1, OSBPL3, FBN2, RUNDC1, MATN3, SWAP70, RGS17, ZNF483, ARHGEF6, ARRDC2, ARRB1, ZFP3, RHOBTB1, IFNK, AP3M2,
TPCN2, NAIF1, SGTB, NKIRAS2, AKAP19, TIMM8B, FBLN7, SMIM21, VSTM4, PRAMEF1, UBE2E2, SYNJ1, THUMPD3, AP2B1, XKR5, IL20RA, AFF2, DBX2, RAB28, CMTM6, RPF1, PLXNA4, UNC79, SRSF3

Gene set: hsa-miR-507
microRNA 507. microRNAs (miRNAs) are short (20-24 nt) non-coding RNAs that are involved in post-transcriptional regulation of gene expression in multicellular organisms by affecting both the stability and translation of mRNAs. miRNAs are transcribed by RNA polymerase II as part of capped and polyadenylated primary transcripts (pri-miRNAs) that can be either protein-coding or non-coding. The primary transcript is cleaved by the Drosha ribonuclease III enzyme to produce an approximately 70-nt stem-loop precursor miRNA (pre-miRNA), which is further cleaved by the cytoplasmic Dicer ribonuclease to generate the mature miRNA and antisense miRNA star (miRNA*) products. The mature miRNA is incorporated into a RNA-induced silencing complex (RISC), which recognizes target mRNAs through imperfect base pairing with the miRNA and most commonly results in translational inhibition or destabilization of the target mRNA. The RefSeq represents the predicted microRNA stem-loop. [provided by RefSeq, Sep 2009] (NCBI Entrez Gene Database, 574512)
Link: http://www.targetscan.org/cgi-bin/targetscan/vert_70/targetscan.cgi?mirg=hsa-miR-507
